ZNF263
Homo sapiens, miEAA, miRTarBase mature

microRNAs (2):
hsa-miR-615-3p, hsa-miR-192-5p
